hsa-miR-3611
Homo sapiens, Harmonizome dataset TargetScan Predicted Nonconserved microRNA Targets

Link: http://www.targetscan.org/cgi-bin/targetscan/vert_70/targetscan.cgi?mirg=hsa-miR-3611
Set type: microRNA
Association: target gene-microRNA associations predicted using nonconserved miRNA seed sequences
Measurement: association by computational motif search

Genes (480):
NOAZFP, CLPS, OMD, LARP7, ECM2, FMO1, MPZL2, TECRL, PPP1R2, SHMT1, PPAT, GNG10, ATRX, ABRAXAS1, HNRNPA3, RUNX1, PCDHB9, PSMD6, DNAJC25-GNG10, DYNC2H1, RPL15, HS3ST3B1, GAD2, KRABD5, MYBL1,
REPS1, KRTAP9-9, JPT1, SYNJ1, TEX30, RBL2, ZNF75D, POLA1, ASB14, ZNF680, ZNF595, ERO1B, PRSS35, CDH10, CNTLN, ZNF480, PLPP5, DZIP1L, TMEFF1, DSN1, CHRNE, TMPRSS13, MSANTD3-TMEFF1, RNF213, ANKRD11,
RASAL2, MFHAS1, GNB5, RND2, RFT1, CAMK4, PCDHB16, GCG, BATF3, ANKRD10, UST, SFTA3, GABBR1, GABBR2, DPP4, PCYOX1L, ARHGEF35, PPEF2, CHRNA10, CD209, SCN7A, ADO, PCDHB12, CD1E, AQR,
MANEA, HARS2, MPEG1, TMCC3, OR12D3, ZBTB10, GSTCD, TIMM10B, SLC39A11, TRIM5, FAM13A, VMA22, SEC16B, ZSCAN20, C9orf152, ZNF569, LOC554223, TLR10, CLEC6A, DSPP, SLC6A14, MCMDC2, KCNAB1, LINC03042, XRCC2,
SLC4A10, ZNF772, GALNT13, GP1BA, USP51, LRRC66, CZIB, IRF4, MIB1, GNG4, SPCS3, ATG5, EFR3A, ZDHHC21, MX1, SLC25A21, TMEM69, OLFML1, ZNF354C, APOLD1, DTNBP1, PPM1A, PPP1R8, ZNF831, UBAC2,
CD300LG, PTGES3, SALL2, MTMR14, SPANXN5, MTRNR2L5, GCOM1, PCDHB7, DCLK3, PGR, TXK, SMIM43, DSTYK, TXNDC16, TXNDC15, ALK, ZFP28, VPS36, OSR2, DPF2, AKAP6, OOEP, SHROOM3, TPM3, RWDD2B,
PRR14L, C14orf93, CYTL1, SYNJ2, SLC6A12, CLEC4M, MOBP, DIS3, BNIP5, EPM2A, FANCF, ZNF28, IFNAR1, TMEM170B, HNRNPR, SOX17, SLC6A16, SETBP1, HES2, AFG2B, HSPA12A, CCDC66, SPRED1, OSBPL8, ANKRD55,
XYLB, LGMN, PTHLH, SRD5A3, SLFN12, SUSD4, DUSP1, HECW1, PATE3, SMYD5, NOTCH2, C4orf17, GOLT1B, TIMP2, AXDND1, SKP1, PPP1R1B, WDR36, TUBB8, TMPRSS15, SMURF2, FSD1L, POLE3, ARHGEF11, ARMC6,
WDR89, CDKN1B, TNNI1, C9orf72, HJV, LRRC8B, TJP1, ZNF695, NCMAP, SLC26A8, HSD3B1, CLIP1, LANCL2, RAB3D, KLF3, SHPRH, CD80, CD46, TBCD, RNF180, IDO2, MRPL32, ARHGAP24, CYP4F3, MLYCD,
HEY2, TRIM4, ZSCAN31, CPEB3, POLH, TRMT10B, SCN4B, PKDREJ, IDE, CSN3, ARID1B, SLC11A2, FN3KRP, TSGA10, SIRPB1, GNAO1, EREG, PAPOLA, GLYAT, LRRC3, PTGFR, EIF5AL1, RICTOR, CISD1, IL23R,
APCDD1, DEF8, DNHD1, JPH2, SNRPB2, ZFP30, PIK3R1, ZNF845, GMPR2, ZNF562, DMD, PIAS3, SLC19A2, PELI2, NAMPT, NPEPPS, RUNDC3B, TRIM39, NLRP14, ZNF808, DYNC1I2, RAD17, ST7, NCBP2, PARP14,
NRAS, PITPNC1, GLUL, CPQ, MRPL43, ADIPOQ, AIDA, RNF144A, LRTOMT, NUDT12, RPS6KC1, MSRB2, SH3RF1, UQCRB, ATPSCKMT, TLR6, AMPH, ZNF706, AFG1L, CDKN2AIP, CCDC68, EDEM3, S1PR2, MGLL, RALYL,
RBMS2, SF3B1, SLC22A15, ATP13A3, CCND3, VXN, ADH6, SDE2, OPA1, TIPRL, RCN1, FLRT3, DAW1, SLAIN2, SPPL2A, CLDND1, MYCBP, ARL1, FABP2, CCDC59, TCF21, AMFR, ADAM18, ABI1, HEPN1,
SP100, NOS3, DTWD2, HOXA13, CYP27B1, PRRG1, MAPK9, APBB2, DSCAM, GAREM2, ZMPSTE24, RTCB, LY75, PFAS, VPS41, AKAP3, MBL2, GABARAPL2, HOXD1, NDRG1, TMEM263, PDPK1, MAPK6, MRPL17, SLC30A7,
SLC66A3, CDADC1, KCTD16, NUDT4, COL26A1, RBMX, FKTN, GUF1, STMP1, MACIR, TMEM43, TTLL6, ARPP21, MRPS6, PPHLN1, SOSTDC1, YY2, KLHL24, LPCAT2, FADS2, LYSET, CADM2, FZD1, HLA-C, UBE4A,
LTN1, RNGTT, HSBP1, MIOS, SC5D, RGS7, MYH15, RIMKLB, RNLS, ODF2L, USP9Y, SNRPD1, NANP, C1orf162, GLB1L2, PARP8, MFSD6, MLH3, VIPR2, DIPK1A, MCCC2, CRELD1, ANGPTL2, HSD3B2, GCM1,
RAD1, ZNF17, TRIAP1, PTPRO, MCPH1, HNMT, RMI1, KCNE4, PEAR1, LRRC14, SCG5, ANP32A, FZD10, ISLR, USP24, BACH2, GLUD1, MARCHF1, CCBE1, CPT1A, IARS1, SLC2A12, CEACAM6, ANKDD1A, MYO19,
RPL28, DPH5, PCDH8, COX10, ZNF70, CALCRL, CIB2, IRF9, STK38L, KCNT1, TRMT5, APAF1, PTPRK, CNOT6, GNG12, TENT2, C11orf91, CHRAC1, WDR20, NAAA, GALNT6, PPP1R12A, ZFP42, ITGA6, LINGO4,
CHRM5, ATL2, ARL6IP5, NCOR1, TMEM266, C8orf48, LRRC8C, FOXD4L3, KRTAP4-11, TCF7L1, MED8, KRTAP4-8, BTBD10, ACE2, ZNF75A, SLC38A4, SLC35A5, ATG4C, ENTPD7, QRSL1, PPP4R1, KLHL28, FBXW8, CLTA, VAV3,
S100PBP, TMEM123, ZYG11B, CALHM3, TMBIM6
